# inferior cervical ganglion

Organism: Mus musculus
Source: Alliance of Genome Resources curated wild-type expression
Aspect: anatomical structure

Genes expressed here (11):
- Th (tyrosine hydroxylase): (TS21, immunohistochemistry) PMID:18262512; (TS26, immunohistochemistry) PMID:18570257
- Amer2 (APC membrane recruitment 2): (TS22, RNA in situ) PMID:20503382
- Amer1 (APC membrane recruitment 1): (TS22, RNA in situ) PMID:20503382
- Eif2b1 (eukaryotic translation initiation factor 2B, subunit alpha): (TS23, RNA in situ) PMID:21267068
- Phox2a (paired-like homeobox 2a): (TS21, RNA in situ) PMID:7910552
- Ssh2 (slingshot protein phosphatase 2): (TS22, RNA in situ) PMID:14531860
- Tubb3 (tubulin, beta 3 class III): (TS21, immunohistochemistry) PMID:18177855
- Slc17a5 (solute carrier family 17 (anion/sugar transporter), member 5): (TS25, immunohistochemistry) PMID:16023578
- Amer3 (APC membrane recruitment 3): (TS22, RNA in situ) PMID:20503382
- Retreg1 (reticulophagy regulator 1): (TS22, RNA in situ) PMID:19838196
- Map3k12 (mitogen-activated protein kinase kinase kinase 12): (TS22, immunohistochemistry) PMID:15749080

Identifier: EMAPA:18439
Parent terms: is a cervical ganglion
